Organism: Homo sapiens
Source: miEAA, NPInter mature

microRNAs (144):
hsa-miR-759, hsa-miR-195-3p, hsa-miR-27b-3p, hsa-miR-514b-3p, hsa-miR-769-3p, hsa-miR-186-3p, hsa-miR-15b-3p, hsa-miR-1225-3p, hsa-miR-23b-3p, hsa-miR-889-3p, hsa-miR-448, hsa-miR-432-3p, hsa-miR-524-3p, hsa-miR-19a-3p, hsa-miR-1284, hsa-miR-3118, hsa-miR-200b-3p, hsa-miR-628-3p, hsa-miR-24-2-5p, hsa-miR-1271-5p, hsa-miR-3160-3p, hsa-miR-4320, hsa-miR-3188, hsa-miR-409-3p, hsa-miR-223-3p,
hsa-miR-146a-3p, hsa-miR-93-3p, hsa-miR-1298-5p, hsa-miR-485-3p, hsa-miR-20a-3p, hsa-miR-4291, hsa-miR-650, hsa-miR-3133, hsa-miR-410-3p, hsa-miR-576-3p, hsa-miR-617, hsa-miR-4307, hsa-miR-155-3p, hsa-miR-548o-3p, hsa-miR-548g-3p, hsa-miR-27a-3p, hsa-miR-199a-3p, hsa-miR-100-3p, hsa-miR-548c-3p, hsa-miR-3126-3p, hsa-miR-30a-3p, hsa-miR-188-3p, hsa-miR-150-3p, hsa-miR-323b-3p, hsa-miR-1283,
hsa-miR-2116-3p, hsa-miR-1200, hsa-miR-545-3p, hsa-miR-23a-3p, hsa-miR-183-3p, hsa-miR-500b-5p, hsa-miR-551b-3p, hsa-miR-302c-3p, hsa-miR-103b, hsa-miR-1323, hsa-miR-96-3p, hsa-miR-548b-3p, hsa-miR-369-3p, hsa-miR-514a-3p, hsa-miR-199b-3p, hsa-miR-582-3p, hsa-miR-146b-3p, hsa-miR-561-3p, hsa-miR-3128, hsa-miR-3125, hsa-miR-4316, hsa-miR-4264, hsa-miR-23c, hsa-miR-30c-2-3p, hsa-miR-3074-3p,
hsa-miR-591, hsa-miR-182-3p, hsa-miR-19b-1-5p, hsa-miR-337-3p, hsa-miR-141-3p, hsa-miR-2115-3p, hsa-miR-411-3p, hsa-miR-3179, hsa-miR-412-3p, hsa-miR-92a-1-5p, hsa-miR-134-5p, hsa-miR-1914-3p, hsa-miR-205-3p, hsa-miR-655-3p, hsa-miR-4310, hsa-miR-494-3p, hsa-miR-34b-3p, hsa-miR-24-1-5p, hsa-miR-513a-3p, hsa-miR-32-3p, hsa-miR-374b-3p, hsa-miR-362-3p, hsa-miR-30d-3p, hsa-miR-192-3p, hsa-miR-548n,
hsa-miR-1279, hsa-miR-16-2-3p, hsa-miR-548p, hsa-miR-92b-3p, hsa-miR-367-3p, hsa-miR-381-3p, hsa-miR-588, hsa-miR-3176, hsa-miR-1264, hsa-miR-1304-5p, hsa-miR-374c-5p, hsa-miR-656-3p, hsa-miR-30e-3p, hsa-miR-646, hsa-miR-3182, hsa-miR-30b-3p, hsa-miR-30c-1-3p, hsa-miR-153-3p, hsa-miR-539-5p, hsa-miR-548l, hsa-miR-200c-3p, hsa-miR-532-3p, hsa-miR-4277, hsa-miR-338-3p, hsa-miR-122-3p,
hsa-miR-363-3p, hsa-miR-130a-3p, hsa-miR-4261, hsa-miR-3163, hsa-miR-607, hsa-miR-3171, hsa-miR-549a-3p, hsa-miR-449c-3p, hsa-miR-1260b, hsa-miR-1260a, hsa-miR-200a-3p, hsa-miR-34a-3p, hsa-miR-944, hsa-miR-152-3p, hsa-miR-9-3p, hsa-miR-300, hsa-miR-25-3p, hsa-miR-936, hsa-miR-1179

microRNA set: PPP1R12A
